GO0051023 regulation of immunoglobulin secretion
Mus musculus, miEAA, miRWalk GO mature

microRNAs (5):
- mmu-miR-125b-5p
- mmu-miR-146a-5p
- mmu-miR-298-5p
- mmu-miR-351-5p
- mmu-mir-483
